mezlocillin
Homo sapiens, DrugCentral

Targets (26):
- ABCC1 (ATP binding cassette subfamily C member 1 (ABCC1 blood group)): pIC50 4.92; transporter
- ADORA3 (adenosine A3 receptor): pIC50 4.89; gpcr
- AKR1B1 (aldo-keto reductase family 1 member B): pIC50 5.34; enzyme
- AKR1C3 (aldo-keto reductase family 1 member C3): pKi 6.12; enzyme
- ALB (albumin): pKi 4.18; secreted
- ALOX5 (arachidonate 5-lipoxygenase): pIC50 4.01; enzyme
- CA2 (carbonic anhydrase 2): pIC50 5; enzyme
- CNR1 (cannabinoid receptor 1): pIC50 4; gpcr
- CNR2 (cannabinoid receptor 2): pKi 4.2; gpcr
- CXCL8 (C-X-C motif chemokine ligand 8): pIC50 7.3; cytokine
- CYP2C8 (cytochrome P450 family 2 subfamily C member 8): pIC50 6.74; enzyme
- CYP2C9 (cytochrome P450 family 2 subfamily C member 9): pIC50 4.72; enzyme
- CYP3A4 (cytochrome P450 family 3 subfamily A member 4): pIC50 5.17; enzyme
- IL1R1 (interleukin 1 receptor type 1): pIC50 6.52; membrane receptor
- PDE11A (phosphodiesterase 11A): pIC50 5.13; enzyme
- PPARG (peroxisome proliferator activated receptor gamma): pIC50 4.3; nuclear hormone receptor
- PTGDR (prostaglandin D2 receptor): pKi 4.92; gpcr
- PTGDR2 (prostaglandin D2 receptor 2): pKi 6.26; gpcr
- PTGDS (prostaglandin D2 synthase): pIC50 6.3; enzyme
- PTGER1 (prostaglandin E receptor 1): pKi 4.33; gpcr
- PTGER2 (prostaglandin E receptor 2): pKi 6.68; gpcr
- PTGER3 (prostaglandin E receptor 3): pKi 4.33; gpcr
- PTGER4 (prostaglandin E receptor 4): pKi 4.33; gpcr
- PTGS1 (prostaglandin-endoperoxide synthase 1): pKi 6.41; enzyme
- PTGS2 (prostaglandin-endoperoxide synthase 2): pKi 6.22; enzyme
- TBXAS1 (thromboxane A synthase 1): pIC50 5.25; enzyme
